positive regulation of type III hypersensitivity
Homo sapiens, Gene Ontology annotations

Any process that activates or increases the frequency, rate or extent of type III hypersensitivity, a type of inflammatory response.

Identifier: GO:0001805
Synonyms: up regulation of type III hypersensitivity; up-regulation of type III hypersensitivity; upregulation of type III hypersensitivity
Parent terms: is a regulation of type III hypersensitivity; is a positive regulation of hypersensitivity; is a positive regulation of myeloid leukocyte mediated immunity; is a positive regulation of immunoglobulin mediated immune response
Regulates: positively regulates type III hypersensitivity
Aspect: biological process
Evidence codes: IEA electronic annotation

Genes annotated directly (1):
- BTK (Bruton tyrosine kinase): involved in, IEA
